Organism: Homo sapiens
Source: Enrichr library PFOCR Pathways 2023
Set type: genes read from a pathway figure of a published paper
Resource: https://pfocr.wikipathways.org/

Genes (11):
- PDK1 (pyruvate dehydrogenase kinase 1)
- GRB2 (growth factor receptor bound protein 2)
- KRAS (KRas proto-oncogene, GTPase)
- PTPN1 (protein tyrosine phosphatase non-receptor type 1)
- IRS1 (insulin receptor substrate 1)
- IRS2 (insulin receptor substrate 2)
- BAD (BCL2 associated agonist of cell death)
- PHLPP1 (PH domain and leucine rich repeat protein phosphatase 1)
- MTOR (mechanistic target of rapamycin kinase)
- PTEN (phosphatase and tensin homolog)
- IGF1 (insulin like growth factor 1)

Gene list: PMC6321520 F1
Study: PMC6321520
